# slc7a2

Organism: Homo sapiens
Source: Harmonizome dataset GeneRIF Biological Term Annotations
Set type: biological term
Association: gene-biological term associations from literature-supported statements describing functions of genes
Measurement: association by literature curation

solute carrier family 7 (cationic amino acid transporter, y+ system), member 2. The protein encoded by this gene is a cationic amino acid transporter and a member of the APC (amino acid-polyamine-organocation) family of transporters. The encoded membrane protein is responsible for the cellular uptake of arginine, lysine and ornithine. Three transcript variants encoding different isoforms have been found for this gene. [provided by RefSeq, Oct 2011] (NCBI Entrez Gene Database, 6542)

Genes (3):
SLC7A14, PRKCA, SLC7A2
